TG(18:1(9Z)/20:0/20:2n6)
Homo sapiens, Harmonizome dataset HMDB Metabolites of Enzymes

Link: http://www.hmdb.ca/metabolites/HMDB49788
Set type: metabolite
Association: protein-metabolite associations by manual literature curation
Measurement: association by literature curation

Genes (34):
LIPA, CES1, CPT1B, APOB, APOA1, MOGAT2, CD36, LIPC, APOC3, PNLIPRP1, LIPE, CEL, DGAT2, CPT2, MOGAT1, LIPF, LIPG, APOE, CETP, APOA5, P4HB, DGAT1, CPT1A, PNLIP, PNPLA4,
SLC27A1, PNLIPRP2, PNPLA3, LPL, APOA4, MGLL, PLB1, MTTP, MOGAT3
